Organism: Dictyostelium discoideum
Source: Gene Ontology annotations
Aspect: molecular function
Evidence codes: IBA biological aspect of ancestor; IEA electronic annotation; ISS sequence or structural similarity

Genes annotated directly (1):
- mocs1 (molybdenum cofactor synthesis 1): enables, IEA; ISS; IBA

GO term: GTP 3',8'-cyclase activity
Catalysis of the reaction: GTP=(8S)-3',8-cyclo-7,8-dihydroguanosine 5'-triphosphate.
Identifier: GO:0061798
Parent terms: is a carbon-carbon lyase activity
